# negative regulation of transcription elongation by RNA polymerase II (GO:0034244)

Organism: Homo sapiens
Source: miEAA, GO Annotations indirect mature

microRNAs (347):
hsa-miR-3189-3p hsa-miR-186-5p hsa-miR-520d-3p hsa-miR-6873-3p hsa-miR-5703 hsa-miR-3975 hsa-miR-4753-3p hsa-miR-324-5p hsa-miR-3065-3p hsa-miR-2467-5p hsa-miR-510-5p hsa-miR-548g-3p hsa-miR-17-5p hsa-miR-6864-3p hsa-miR-5692a hsa-miR-19b-3p hsa-miR-6817-3p hsa-miR-4322 hsa-miR-620 hsa-miR-6734-3p hsa-miR-1273c hsa-miR-628-5p hsa-miR-192-3p hsa-miR-34a-5p hsa-miR-520a-3p
hsa-miR-6086 hsa-miR-6807-3p hsa-miR-5683 hsa-miR-1225-3p hsa-miR-329-5p hsa-miR-6778-5p hsa-miR-3154 hsa-miR-1253 hsa-let-7a-5p hsa-miR-942-5p hsa-miR-107 hsa-miR-519c-3p hsa-miR-30b-5p hsa-miR-190a-3p hsa-miR-2276-3p hsa-miR-517b-3p hsa-miR-26b-5p hsa-miR-6809-3p hsa-miR-642b-3p hsa-miR-3976 hsa-miR-4670-3p hsa-miR-365a-5p hsa-miR-633 hsa-miR-3529-5p hsa-miR-5007-3p
hsa-miR-2113 hsa-miR-4265 hsa-miR-3942-3p hsa-miR-193b-3p hsa-miR-301a-3p hsa-miR-93-5p hsa-miR-4799-5p hsa-miR-5094 hsa-miR-497-5p hsa-miR-873-3p hsa-miR-302a-5p hsa-miR-661 hsa-miR-149-5p hsa-miR-4643 hsa-miR-4485-5p hsa-miR-371b-5p hsa-miR-30d-3p hsa-miR-6770-5p hsa-miR-98-5p hsa-miR-2117 hsa-miR-101-3p hsa-miR-484 hsa-miR-4282 hsa-miR-1185-2-3p hsa-miR-4531
hsa-miR-223-3p hsa-miR-3128 hsa-miR-4663 hsa-miR-302e hsa-miR-3180-5p hsa-miR-6731-5p hsa-miR-4648 hsa-miR-495-3p hsa-miR-338-3p hsa-miR-198 hsa-miR-1270 hsa-miR-1245b-3p hsa-miR-485-5p hsa-miR-339-5p hsa-miR-93-3p hsa-miR-124-5p hsa-miR-655-5p hsa-miR-6732-3p hsa-miR-5688 hsa-miR-130b-3p hsa-miR-7159-3p hsa-miR-6779-3p hsa-miR-1277-5p hsa-miR-373-3p hsa-miR-29c-3p
hsa-miR-4297 hsa-miR-509-3-5p hsa-miR-92b-3p hsa-miR-577 hsa-miR-454-3p hsa-miR-4697-3p hsa-miR-877-3p hsa-miR-335-5p hsa-miR-302a-3p hsa-miR-548av-3p hsa-miR-508-5p hsa-miR-3611 hsa-miR-6720-5p hsa-miR-580-3p hsa-miR-30c-2-3p hsa-miR-7850-5p hsa-miR-3123 hsa-miR-8065 hsa-miR-222-3p hsa-miR-4509 hsa-let-7a-3p hsa-miR-551b-5p hsa-miR-520b-3p hsa-miR-6759-5p hsa-miR-3662
hsa-miR-1303 hsa-miR-34a-3p hsa-miR-1255a hsa-miR-4650-3p hsa-miR-6890-3p hsa-miR-6802-3p hsa-miR-196a-3p hsa-miR-501-5p hsa-miR-6835-3p hsa-miR-4434 hsa-miR-548c-3p hsa-miR-517a-3p hsa-miR-6505-3p hsa-miR-6868-3p hsa-miR-4728-3p hsa-miR-3074-3p hsa-miR-488-5p hsa-miR-30c-5p hsa-miR-1285-3p hsa-let-7f-2-3p hsa-let-7c-3p hsa-miR-6860 hsa-miR-20a-5p hsa-miR-17-3p hsa-miR-4717-3p
hsa-miR-4516 hsa-miR-371a-5p hsa-miR-769-5p hsa-miR-5701 hsa-miR-195-5p hsa-miR-6736-3p hsa-miR-6838-5p hsa-miR-3133 hsa-miR-4296 hsa-miR-520e-3p hsa-miR-6787-3p hsa-miR-125b-5p hsa-miR-6788-5p hsa-miR-766-3p hsa-miR-519a-3p hsa-miR-5100 hsa-miR-324-3p hsa-miR-8077 hsa-miR-619-3p hsa-miR-4536-5p hsa-miR-6865-3p hsa-miR-3163 hsa-miR-3925-5p hsa-miR-30a-3p hsa-miR-548aq-3p
hsa-miR-6744-5p hsa-miR-1228-3p hsa-miR-520f-5p hsa-miR-5587-5p hsa-miR-4475 hsa-miR-532-5p hsa-miR-3188 hsa-miR-4769-5p hsa-miR-1225-5p hsa-miR-221-5p hsa-miR-759 hsa-miR-4536-3p hsa-miR-4761-3p hsa-miR-29a-3p hsa-miR-15b-5p hsa-miR-103a-3p hsa-miR-129-1-3p hsa-miR-218-5p hsa-miR-4310 hsa-miR-425-5p hsa-miR-5689 hsa-miR-578 hsa-miR-7-5p hsa-miR-493-3p hsa-miR-4654
hsa-miR-615-3p hsa-miR-1283 hsa-miR-4295 hsa-miR-302b-3p hsa-miR-520a-5p hsa-miR-7977 hsa-miR-4662a-5p hsa-miR-6866-5p hsa-miR-874-3p hsa-miR-512-5p hsa-miR-155-5p hsa-miR-216b-5p hsa-miR-133b hsa-miR-3683 hsa-miR-555 hsa-miR-548aj-3p hsa-miR-299-5p hsa-miR-539-5p hsa-miR-7162-3p hsa-miR-548ae-3p hsa-miR-4277 hsa-miR-1185-1-3p hsa-miR-939-3p hsa-miR-3613-3p hsa-miR-27b-3p
hsa-miR-217-5p hsa-miR-129-2-3p hsa-miR-877-5p hsa-miR-483-5p hsa-miR-375-3p hsa-miR-7851-3p hsa-miR-6809-5p hsa-miR-21-5p hsa-miR-4667-3p hsa-miR-128-3p hsa-miR-30c-1-3p hsa-miR-4802-3p hsa-miR-6833-3p hsa-miR-1304-3p hsa-miR-3187-5p hsa-miR-7-2-3p hsa-miR-361-5p hsa-miR-5093 hsa-miR-377-5p hsa-miR-584-3p hsa-miR-503-5p hsa-miR-372-5p hsa-miR-4451 hsa-miR-6796-5p hsa-miR-1301-3p
hsa-miR-8073 hsa-miR-607 hsa-miR-1233-5p hsa-miR-612 hsa-miR-424-5p hsa-miR-3678-3p hsa-miR-509-5p hsa-miR-30e-3p hsa-miR-133a-3p hsa-miR-7157-5p hsa-miR-597-3p hsa-miR-548x-3p hsa-let-7f-1-3p hsa-miR-2467-3p hsa-miR-616-5p hsa-miR-942-3p hsa-miR-519b-3p hsa-miR-8085 hsa-miR-320e hsa-miR-5189-5p hsa-miR-7-1-3p hsa-miR-4775 hsa-miR-24-3p hsa-miR-3668 hsa-miR-31-5p
hsa-miR-130a-3p hsa-miR-6884-5p hsa-miR-6880-3p hsa-miR-517c-3p hsa-miR-4524b-3p hsa-miR-5581-5p hsa-miR-301b-3p hsa-miR-6077 hsa-miR-296-3p hsa-miR-122-5p hsa-miR-5010-3p hsa-miR-379-5p hsa-miR-6512-3p hsa-miR-4797-5p hsa-miR-6849-3p hsa-miR-6878-5p hsa-miR-3667-3p hsa-miR-5011-5p hsa-miR-4418 hsa-miR-6079 hsa-miR-1248 hsa-miR-29b-3p hsa-miR-4789-5p hsa-miR-520c-3p hsa-miR-23b-3p
hsa-miR-3671 hsa-miR-383-3p hsa-miR-4744 hsa-miR-328-3p hsa-miR-203a-3p hsa-miR-302c-3p hsa-miR-365b-5p hsa-miR-490-5p hsa-miR-302d-3p hsa-miR-708-5p hsa-miR-4768-5p hsa-miR-26a-5p hsa-miR-1229-5p hsa-miR-19a-3p hsa-miR-6730-3p hsa-miR-5000-5p hsa-miR-7110-3p hsa-miR-3672 hsa-miR-888-3p hsa-miR-372-3p hsa-miR-141-5p hsa-miR-16-5p hsa-miR-642a-3p hsa-miR-4696 hsa-miR-1-3p
hsa-miR-3924 hsa-miR-144-3p hsa-miR-3945 hsa-miR-496 hsa-miR-3152-3p hsa-miR-373-5p hsa-miR-410-3p hsa-miR-29b-2-5p hsa-miR-3666 hsa-miR-16-1-3p hsa-miR-767-5p hsa-miR-5581-3p hsa-miR-4703-3p hsa-miR-15a-5p hsa-miR-7160-5p hsa-miR-4687-5p hsa-miR-1255b-5p hsa-miR-193b-5p hsa-miR-525-5p hsa-miR-1252-3p hsa-let-7b-3p hsa-miR-98-3p
